Organism: Canis lupus familiaris
Source: Gene Ontology annotations
Aspect: biological process
Evidence codes: IEA electronic annotation

Genes annotated directly (3):
- GPR89A (G protein-coupled receptor 89A): involved in, IEA
- TMEM87A (transmembrane protein 87A): involved in, IEA
- TPCN2 (two pore segment channel 2): involved in, IEA

Further genes annotated to more specific terms (28):
CLN3, ATP6V0A1, SLC4A7, ATP6V0D1, ATP6V1H, ATP6V0A4, CLN6, PPT1, CLN5, RAB20, VMA22, VMA12, ATP6V1B1, ATP6V1D, ATP6V0D2, DMXL2, TCIRG1, RAB39A, UBE3A, ATP6V1B2, VMA21, SLC9A8, SNAPIN, RAB7A, DMXL1,
ATP6AP2, ATP6V0A2, LAMP1

GO term: intracellular pH reduction
Any process that reduces the internal pH of a cell, corresponding to an increase in hydrogen ion concentration.
Identifier: GO:0051452
Synonyms: cell pH reduction; cellular acidification; reduction of cellular pH; reduction of pH in cell
Parent terms: is a regulation of intracellular pH
Child terms with annotated genes: vacuolar acidification (22); Golgi lumen acidification (2); phagosome acidification (4)
